Compound: Mergetpa
Species: Homo sapiens
Database: Probes & Drugs

Targets (4):
- CPN1 (carboxypeptidase N subunit 1): inhibitor; biochemical pActivity 7.77
- CPB1 (carboxypeptidase B1): inhibitor; biochemical pActivity 8.09
- CPM (carboxypeptidase M): inhibitor; biochemical pActivity 7.89
- CPB2 (carboxypeptidase B2): inhibitor; biochemical pActivity 6.7
